Organism: Homo sapiens
Source: Harmonizome dataset TISSUES Text-mining Tissue Protein Expression Evidence Scores
Set type: tissue
Association: protein-tissue associations from automated text-mining of biomedical literature
Measurement: association by text-mining

Genes (119):
CHRNG, CHRND, CHRNB1, PSPHP1, DOK7, CHRNA1, TP53, RAPSN, CCIN, CIB2, DYNLT4, ACSM3, IPO13, LYVE1, KRT12, FLAD1, ALDH3A1, TFF1, TFF3, TNNI2, PRDX2, TNNT3, FLVCR2, MMP1, DEFA3,
KRT15, EFEMP2, KRT6A, CDKN2A, HBA1, MMP2, HBA2, ST3GAL3, TFF2, MMP9, S100A9, CYP4B1, CNTN1, ARHGEF16, NCF4, FOXE1, NFKB2, MMP3, VEGFC, AK2, KRT83, PLOD2, S100A11, FBLN5, S100A8,
REEP5, SYNE1, VEGFA, ST3GAL4, LOXL1, CD68, IRF6, MUC5B, PLD1, PDIA3, KRT17, KRT13, MKI67, SAT1, GSTM1, ZMPSTE24, KLK8, KRT4, MLANA, TCF12, GP5, ITGAX, FGF2, MIR221, SPN,
TPM2, MACROH2A1, FLT1, HBEGF, RIPK4, MIR145, FGF3, FBN2, KRT3, GAPDH, DCN, EFNB1, AP1M2, MMP7, MSMB, AP2M1, SCG5, VHL, LRP6, PCNA, EPHB4, CYP20A1, LOX, S100A6, PTGS2,
TIMP1, XRCC1, EGFR, DPT, OGG1, TP63, TFAP2A, USF1, ARHGEF1, ITGB4, SKP2, TIMP2, JUN, TGFB1, MUC6, EFNB2, HSP90AA1, PLK1, RELB

Gene set: pterygium
A fleshy mass of thickened conjunctiva that grows over part of the cornea usually from the inner side of the eyeball and causes a disturbance of vision. (BRENDA Tissue and Enzyme Source Ontology, BTO_0005180)
